# increased response to brain injury

Organism: Mus musculus
Source: Mouse Genome Informatics, Mammalian Phenotype annotations of single-gene genotypes

more severe response, such as increased incidence and/or size of necrotic tissue, to acquired brain injury, including trauma caused by physical means (e.g. shocks, concussions, or incisions), lack of adequate blood flow, exposure to toxins or cold-induced stress, pressure from a tumor, etc.

Genes whose perturbation gives this phenotype (1):
- Fam76b (family with sequence similarity 76, member B): Fam76b<Gt(IST14004H1)Tigm>/Fam76b<Gt(IST14004H1)Tigm> PMID:37643469

Further genes annotated to more specific terms (36):
Adprs Plppr5 Malat1 Ptger2 F2rl1 Cav1 Mrpl3 Stip1 Camk2a Itprip Gsn Plp2 Cntf Faim2 Cd1d1 Nfe2l2 Il10 Ung Cacna1a Neil3 Entpd1 Uqcrc1 Hspa12a Cst3 Notch3
Pspn Rabep2 Tmbim6 Kcnk2 Hyou1 Akt1s1 Hspa1b Slc8a3 Gpx1 Cnr1 Ndrg4

Identifier: MP:0014523
Synonyms: enhanced response to brain injury
Parent terms: is a abnormal response to brain injury
Child terms with annotated genes: increased susceptibility to ischemic brain injury (36)
